muscle organ development (GO:0007517)
Caenorhabditis elegans, WormEnrichr library GO Biological Process AutoRIF

Set type: genes linked to the term through PubMed papers that mention both

Genes (44):
unc-25, djr-1.1, mnp-1, exl-1, daf-2, bed-3, nfm-1, gck-1, dex-1, lrr-1, hsp-90, unc-29, rcan-1, pdr-1, daf-16, tsp-3, dim-1, unc-50, cash-1, unc-22, act-2, hsp-12.2, unc-3, lig-4, unc-63,
wee-1.3, lev-8, sem-4, sepa-1, kynu-1, clec-60, nmy-1, sem-2, unc-36, nmy-2, catp-6, nlp-3, rho-1, iglr-1, peel-1, dod-24, exc-4, dnj-24, act-1
